Organism: Homo sapiens
Source: Harmonizome dataset GeneRIF Biological Term Annotations
Set type: biological term
Association: gene-biological term associations from literature-supported statements describing functions of genes
Measurement: association by literature curation

Genes (9):
CYP11A1, GATA6, GHRL, LHCGR, LIPC, LIPG, THBS1, THBS2, VHL

Gene list: adrenals
